NUP93
Homo sapiens, Enrichr library huMAP

Set type: proteins that physically interact with the named protein or belong to its complex
Resource: http://proteincomplexes.org/

Genes (18):
NXF1, TMEM214, NUP43, NUP88, NUP205, NUP85, RGPD8, NUP210, GLE1, NUP214, NUP160, SUMO1, NDC1, NUP107, RANBP2, NUP35, AAAS, NUP153
